Organism: Mus musculus
Source: Enrichr library Mouse Gene Atlas
Set type: genes expressed above or below average in a tissue or tissue sample
Resource: http://biogps.org/downloads/

Genes (598):
Enam Ssx2ip Mcl1 Mcm9 Steap3 Rnf149 Rab3gap2 Grm2 Tbc1d25 Kif1c Itgav Smyd5 D1Ertd164e Cebpb Trappc12 Ctss Sgk1 5330430B06Rik Cdx4 2210402A03Rik Slc35f6 Ppp1r15a AA407782 Sdc1 Tctn3
Rapgef6 8430422H06Rik 5730416F02Rik Cxcl2 D13Ertd212e Tec Ophn1 Dock6 Trim61 Knop1 Lrp12 Nkx2-4 4930525G20Rik Stom Fibp 5330428N10Rik Tmem191 1700025H01Rik Ptdss2 Tcirg1 Ctsb Snord89 C79798 Tmprss15 Marcks
Il1a Arhgap31 Mtss1 3110037L02Rik Mixl1 Sestd1 Cd44 2810416A17Rik 4933432I09Rik Nfkbib AU021880 Flvcr1 Prcp 1700008N17Rik B020011L13Rik Klf17 Prpf6 Trim13 Rtn4ip1 B230217C12Rik D14Ertd611e Atp1a3 F7 Tbc1d22a Zfp719
AF251705 Tank Lyz1 Chst11 Slc29a3 Il3ra B230219N05Rik C78513 Tomm70a Hsd17b11 Prmt7 Zfp36 Sacs Pik3r5 Clec7a Foxb2 Myof Nfkbid 4933412L11Rik Epn2 6330403L08Rik AI607873 Nek6 Rangap1 Cacna2d2
Dio2 Ackr4 Sack1f Nlrp3 Smok3a Atp6v1h Pak1 Tas2r105 D14Ertd16e Socs2 A930028O11Rik Mpeg1 Gusb Ecm2 Ago2 C230096C10RIK 4930544L18Rik Myom2 Dot1l Repin1 Tor2a Plekho1 Ddhd1 Plaur Rgs1
5730420F10Rik Gna13 Abcc5 1700085C21Rik Pfpl 4933424C09Rik Tmem86b Atp6v1b2 5830495A06Rik Dpp7 Cln8 4932442E05Rik Syngr1 Gcm2 Lhfpl2 Atp6v0a1 Cyfip1 Bcl2l11 Krtap13-1 3110027N22Rik Irf1 C430002N11Rik Junb Brd2 Gm4640
Insyn2a Zbtb21 Ctnna1 Srpk3 Rftn2 Rilpl2 Tmco5a Cd320 Jam3 Arhgap10 Clvs2 Slc36a4 Ehf 4833422M21Rik Sln AA536748 Dtx4 4922502N22Rik 4833412K13Rik Sptlc3 4930447I22Rik Acvr1 Prl7a1 Ferd3l Ubr3
Amdhd2 Csf2ra Gpnmb Gem Msantd5f6 AU022186 Sf3b5 4930430O22Rik H1f2 9530003O04Rik Nfatc2 5830411K21RIK Sts D030007L05Rik Wsb2 Itgax Trim33 Slc6a8 Ldlrap1 Chmp3 Cic Prdm1 Dhx58 3300002A11Rik S100a1
Gpr152 4930512B01Rik Igsf6 2210406H18Rik Dusp3 BC059050 Ubqln2 Npc2 D10Ertd533e Ky B4galt5 D530037P16Rik Mgat5 Tgif1 Mmrn1 Gm15234 Tnf Bdkrb2 Il7r D3Ertd711e 5430402P08Rik Pvr 1810021M19Rik Niban2 LOC100503882
Or55b4 4933425M03Rik Htr4 Dennd2a D4Ertd628e AA517841 Cracd Arl8b Gtf2a1 Fam50a Cpe Dtnbp1 Ctsa Plk2 Idua Soat1 Dusp5 Bhlhe41 1110004M10Rik Dino Mir670hg 4930485E13Rik A830080L01Rik Vps18 4933424H11Rik
Mamdc2 Pyroxd2 Slc11a1 Tnfaip3 9430085L16Rik Irak2 Nceh1 Vmn2r88 Renbp Sema4d Hipk2 Ccrl2 5830407F19Rik 9130410C08Rik D11Ertd518e Gdf15 Mmp19 Tlr13 Galc D5Ertd215e H2-D1 9530078B04Rik Mast4 Ccl3 Ado
5830434F19Rik Gm8479 Nckap5l Klhl11 Ahnak Zfp316 Vps35l Panct1 Epc1 Cd151 4932429P19Rik Pld2 Ptpn23 Iqgap1 Mfge8 5031439G07Rik Sox5 Chl1 E330022O07 Daglb Cd84 Rreb1 Auh 3110062G12Rik Alcam
9230118N17Rik Aspscr1 Krtap19-1 Fgd6 9430081G06Rik Pnrc1 C77805 Amz1 E230016M11Rik Plxna1 4930456A14Rik Prr15 9130221J17Rik Ets2 Il17d Igsf10 Dusp1 Tpcn2 Snx27 Lmf1 5830432F11Rik LOC100504417 Man2b1 Tpra1 Rnd1
Csrnp1 4930448D08Rik Stac2 Atg13 Klra16 D2Wsu107e Zfp616 Cd83 Zfp572 Rel Ifngr2 Maff Tmed4 Gadd45b Sowahc Gla LOC100503652 Il23a 1700008H02Rik Spty2d1 AI845619 Rora Krtap19-3 Zrsr2 Zfp46
Panx3 App Itgb2 Zfp526 3830612M24 Akap10 4833428L15Rik 4632409D06Rik Ptpre Psap AU041133 Gm10034 Gpat4 Pdpn 4933433M23Rik Tnfsf9 Stx3 Zfp109 AY026312 9030613N10Rik Dpf3 Acox3 Hk3 Slc16a10 Mfsd12
Fabp5 C78859 Mast1 Acadl 9230109A22Rik Dnase1l1 Itga5 Npvf 4921509O07Rik AU022320 Malt1 Tbc1d7 Slc6a6 Mtf1 Rab7 Mri1 Prss46 Tpp1 Sh2b2 Fam20c Ifrd1 Hilpda Myo5a Cyba Vmn1r51
Colgalt1 9530006O14Rik Dusp2 Osgin2 Nfkbia Magea6 Jmjd4 4930445G23Rik Fgfr4 Cd200 Nos1 2300004M11Rik Map3k20 Atp6v1c1 Galns AU045094 5730405N03Rik Abcc12 AU022436 Ms4a6d Atg7 Ttyh2 AU015253 Cipc Cd300a
Tubb2a-ps2 D7Ertd481e Fbxw2 Wdr91 Ldlrad4 Rgl1 Or52b1 Gpr137b-ps Klf6 Slc39a6 8430437B07Rik Cdk18 Pira2 Ankrd22 LOC675947 Cldn1 1700003I16Rik Slc32a1 Il17rc 2310045N14Rik Zswim4 6720420G18Rik Krtap6-3 Ric8a 2310058F05Rik
Klk9 Pde4b Dhrs2 Atp6v1e1 Stx4a Akirin2 Gm10839 4921507H08Rik Slc9a5 Ctsl D9Ertd496e 4933436P19Rik Pgap6 Cpeb4 A630072M18Rik 3830422I06Rik 6430711C07Rik Tnfaip2 Peds1 Pld3 Ccdc191 Gm9054 Lipa 4930449I04Rik D1Ertd84e
Lonrf3 D5Ertd560e Nrp2 Nrxn1 D2Ertd397e Cstb Neurog3 Jun Particl P2ry2 5830405M20Rik Cxcl1 Cd302 Prrt4 2900018N21Rik Tmeff2 Slc52a2 AU014678 Egfem1 Marveld3 Plekho2 AU015741 Rbm46os Dzip1 Slc36a1os
Lyst Cfap47 Srd5a3 Atp9b Naglu Il10rb Vat1 Rasgef1b Mmp12 Gpr137b Egr1 Mcoln1 2510009E07Rik Nfe2l2 Spsb4 Kctd12b Atg4d Ccdc183 Rnh1 Tmem242 Myo1f Tnks D1Ertd507e Tbc1d20 Plxnc1
Morn1 Tktl1 Qpct Plek Cts7 Bcl7a 4933432K03Rik Heatr5b 4930513L20Rik Slc6a11 6530413G14Rik Rasa4 AU042651 Rab7b Erich2 4932416J16Rik Tatdn2 Cyp2b9 St6galnac4 Fgd4 2900011F02Rik Fgf8 Zbtb26 Ccdc71l Galnt6
Dnmt3a Atg4c Ifnb1 Npc1 Atf3 Rftn1 Mir9-2hg Rab20 Lrmda Egr2 Gm10062 Ripor3 Mrpl42 Creg1 Plekhm1 Vta1 C9orf72 Klhl25 Strm Litaf Zbtb35 Zeb2 Fpr-rs3 Ccn6 Paip1
4933428C20Rik Grin2d Nfkbiz Ccl4 4930448E06Rik Kdm6b 2610317O13Rik Plekhm2 Serhl Tecpr1 Vmn1r47 4831407H17Rik D13Ertd787e Tpd52l2 Arx 4930447A16Rik Mcc Rtf2 Atp6v0d2 Rb1cc1 Hspa12a 2210409O19Rik LOC100504636

Set: macrophage peri LPS thio 1hrs
